dyskinesia, limb and orofacial, infantile-onset
Homo sapiens, GenCC gene-disease validity submissions

Identifier: MONDO:0014834

Genes (1):
- PDE10A (phosphodiesterase 10A): moderate (autosomal recessive, Ambry Genetics); strong (autosomal recessive, Genomics England PanelApp)
